PFOCR Pathways 2023
Organism: Homo sapiens
Source: Enrichr
Each entry lists genes read from a pathway figure of a published paper.

PMC7967251 F2: ACER2, CERS5, CERS6, SPHK1, ATM, ASAH1, ATR
PMC7214843 F2: PCNA, RAD51, WRN, POLD3, MUS81, RECQL, DNA2
PMC7576599 F1: ATG3, ATG16L1, ATG101, WIPI2, ULK1, ATG14, ATG13, ATG12
PMC7912095 F2: CXCL12, CD4, CCL5, KRAS, DNMT1, EZH2
PMC6880955 F1: AIM2, MAVS, TBK1, IRF3, CGAS
PMC6405822 F1: SMAD5, SMAD4, SMAD1, SMAD7, SMAD6
PMC6697777 F7: GRK2, NPS, CYP2J6, CASR, PIP, PLP2, CYP2J2
PMC8016624 F1: APAF1, XIAP, FAS, BAX, FADD, BID
PMC7662962 F2: CXCL11, CXCR4, CXCR6, MIF, CXCL16
PMC7438472 F2: IRF1, GSDMD, AIM2, CGAS, CASP1
PMC7073173 F2: SMAD5, SMAD1, XIAP, MAK, MTOR, BMP7
PMC7962119 F3: CDK6, CDK4, CDK2, BCL2, FOXO4
PMC5763493 F3: LYN, BCR, CYLD, SYK, BCL10, TRAF2
PMC7118243 F2: AR, STAT1, NMU, IL27, IL25, TNF, ADRB2, VIP
PMC7689098 F9: KLF9, RAP1A, KLF13, CALM3, PRKACA, RAF1, ADCY6
PMC7996755 F1: NQO1, GCLC, KEAP1, CUL3, RBX1-PS, GCLM, RBX1
PMC7309569 F3: ALG1L2, ALG9, ALG3, ALG1, ALG2, ALG12, ALG11, AIG1
PMC7202519 F7: FAS, FADD, TNF, SIRT1, IGF1R, SOD2
PMC7998878 F3: TRIM8, TNIP3, STAT3, IFNG, MAK, PIAS3
PMC7554583 F1: PINK1, CLPP, BCL2, BAX, ATF5
PMC7913870 F1: LATS2, LATS1, TAFAZZIN, STK3, STK4
PMC7049637 F2: ACTA2, IL6, IL16, MAK, FN1
PMC7268158 F1: IL4, EPO, IL13, STAT4, IFNG, MPL, TYK2, JAK2
PMC7767525 F2: FANCI, HMCES, RAD51, POLE, FANCD2, PARP1
PMC7694131 F1: GSK3B, APC, LRP6, LRP5, ROR2, RUNX2
PMC3797025 F7: SRC, IGF1, MTOR, EGFR, IGF1R
PMC7953519 F7: MAPK11, MAP3K1, MAK, MAPK3, SOX9, MAPK1
PMC7829888 F4: AR, SRC, EGF, IL6, STAT3, PTEN, JAK1
PMC7553876 F1: ACE2, IL1B, ADAM17, TMPRSS2, CCL3
PMC6533528 F7: COMP, APC, WNT7B, DKK1, ADAMTS12, ADAMTS7, RUNX2
PMC4593030 F7: TXN, RELA, CAT, SETD7, PPARGC1A, NFE2L2, SOD2
PMC7082927 F1: RET, PAX8, TERT, PPARG, TP53, PTEN, BRAF
PMC7211589 F1: AANAT, ASMT, HIF1A, MTOR, C2, PDC
PMC7210543 F3: IL22, ZAP70, CD4, CRTAM, IL22B, IFNG, CDC42
PMC6661542 F2: INS2, INSR, IRS1, UCP2, GIP, INS
PMC2990976 F2: TRAF5, TRADD, TRAF2, TAB2, TAB1
PMC8051073 F4: CELA2A, CXCR2, CXCR1, VEGFC, CCL27B, GM13306, CCL27
PMC7269781 F3: RAD51, ATF1, FANCD2, E2F1, ATM, BACH1, ATF1-PS, ATR
PMC4229247 F4: IL22, IL21, CD4, IL22B, TLR9, TNF, TLR7
PMC6120815 F1: CCR2, TRAF6, IFNG, HMGB1, IRF7, TLR7, TLR4
